Organism: Mus musculus
Source: miEAA, miRWalk GO mature

microRNAs (21):
mmu-mir-10a mmu-miR-10a-5p mmu-miR-133a-3p mmu-miR-140-5p mmu-miR-17-5p mmu-miR-195a-5p mmu-miR-199a-5p mmu-miR-1a-3p mmu-miR-206-3p mmu-miR-2861 mmu-miR-29b-3p mmu-miR-301b-3p mmu-miR-324-3p mmu-miR-340-5p mmu-miR-34a-5p mmu-miR-362-5p mmu-miR-449a-5p mmu-miR-758-3p mmu-miR-7b-5p mmu-miR-9-5p mmu-miR-93-5p

microRNA set: GO0004407 histone deacetylase activity
